microRNA set: NIK/NF-kappaB signaling
Species: Homo sapiens
Database: miEAA, miRPathDB GO Biological process mature

microRNAs (10):
hsa-miR-34a-5p hsa-miR-146a-5p hsa-miR-146b-5p hsa-miR-15b-5p hsa-miR-195-5p hsa-miR-877-5p hsa-miR-200a-3p hsa-miR-16-5p hsa-miR-182-5p hsa-miR-324-5p
